Set: FBXO17
Species: Homo sapiens
Database: Enrichr library BioPlex 2017
Set type: proteins that physically interact with the named protein or belong to its complex
Resource: http://bioplex.hms.harvard.edu/

Genes (13):
- CLPP (caseinolytic mitochondrial matrix peptidase proteolytic subunit)
- COPS2 (COP9 signalosome subunit 2)
- COPS4 (COP9 signalosome subunit 4)
- COPS5 (COP9 signalosome subunit 5)
- COPS6 (COP9 signalosome subunit 6)
- COPS7B (COP9 signalosome subunit 7B)
- CUL1 (cullin 1)
- FBXW2 (F-box and WD repeat domain containing 2)
- HSPD1 (heat shock protein family D (Hsp60) member 1)
- NMT1 (N-myristoyltransferase 1)
- NMT2 (N-myristoyltransferase 2)
- SARS2 (seryl-tRNA synthetase 2, mitochondrial)
- SKP1 (S-phase kinase associated protein 1)
